gamma-catenin binding
Caenorhabditis elegans, Gene Ontology annotations

Binding to catenin complex gamma subunit.

Identifier: GO:0045295
Synonyms: plakoglobin binding
Parent terms: is a protein binding
Aspect: molecular function
Evidence codes: IBA biological aspect of ancestor

Genes annotated directly (1):
- apr-1 (Adenomatous polyposis coli protein;Adenomatous polyposis coli protein-related protein 1): enables, IBA
